regulation of proteasomal protein catabolic process
Danio rerio, Gene Ontology annotations

Any process that modulates the rate, frequency, or extent of the chemical reactions and pathways resulting in the breakdown of a protein or peptide by hydrolysis of its peptide bonds that is mediated by the proteasome.

Identifier: GO:0061136
Parent terms: is a regulation of protein catabolic process
Regulates: regulates proteasomal protein catabolic process
Child terms with annotated genes: regulation of proteasomal ubiquitin-dependent protein catabolic process (21); negative regulation of proteasomal protein catabolic process (6); positive regulation of proteasomal protein catabolic process (18); regulation of ERAD pathway (4)
Aspect: biological process
Evidence codes: ISS sequence or structural similarity

Genes annotated directly (1):
- rhbdf1a (rhomboid 5 homolog 1a (Drosophila)): involved in, ISS

Further genes annotated to more specific terms (27):
axin1, axin2, bag6l, cdc20, csnk1da, csnk1db, dda1, fbxw7, fzr1b, glmnb, gsk3ba, gsk3bb, herpud1, hsp90ab1, klhl40a, klhl40b, n4bp1, pabir2, psmf1, rnft2, sirt2, socs5b, tmem259, trib1, ubxn1,
ubxn2a, vcp
